osteogenesis imperfecta type 13
Drosophila melanogaster, Alliance of Genome Resources disease annotations

An osteogenesis imperfecta that has material basis in mutation in the BMP1 gene on chromosome 8p21.

Identifier: DOID:0110342
Synonyms: BMP1-related condition; OI13; OI, type XIII; osteogenesis imperfecta type XIII
Parent terms: is a autosomal recessive disease; is a osteogenesis imperfecta
Evidence codes: IEA electronic annotation

Associated genes (2):
- tld (tolloid): implicated via orthology, IEA based on BMP1 (Hsa), bmp1a (Dre)
- tok (tolkin): implicated via orthology, IEA based on BMP1 (Hsa), bmp1a (Dre)
